Gene set: GOBP_VIRAL_PROCESS
Species: Homo sapiens
Database: MSigDB 2026.2.Hs, GO biological process
Description: viral process
Exact source: GO:0016032

Members (313):
EIF2AK4, ACE2, BTBD17, CANX, CSNK1A1, CHMP2A, PIKFYVE, TP53, CALCOCO2, BSG, VPS37B, ZNFX1, SMC6, LRRC15, XPR1, EIF2D, ARK2N, OAS3, DHX9, MYH10, MOGS, CHMP7, VPS37D, STAT1, IL32,
NMT2, EIF3F, DAG1, LRP1, PVR, PCBP1, GSK3B, HACD3, NECTIN4, NOTCH1, DYNLT1, NEDD4, IFIH1, MGAT1, MDFIC, MX1, CCL5, TMEM41B, EIF3G, MAVS, RAB7A, NPC1, ZNRD2, CHMP1A, VPS4B,
APOBEC3B, MVB12B, IFI16, CSNK2B, VAPB, CCNK, GSK3A, CHMP3, STAU1, SIVA1, HMGB1, WWP2, SLC20A2, TMPRSS4, LRSAM1, EPS15, ZC3H12A, VPS4A, LARP7, NECTIN3, PCSK5, NRP1, N4BP1, GAS6, VLDLR,
EDEM2, ILF3, APOBEC3H, IFIT5, ST6GAL1, ST6GALNAC4, FKBP6, ST3GAL3, INPP5K, LGALS1, CR2, PPID, IFIT1, PARD6A, HCFC2, VPS37C, MGAT4B, RAB1A, CAV2, RNASEK, PC, OAS1, PRMT1, TNF, TARBP2,
HAVCR1, APOBEC3A, CLDN1, ATG5, CLEC4G, CHMP4A, PARP16, JUN, DDX6, ITGB3, CREB3, VPS37A, MIR221, OAS2, MCTS1, AICDA, ST6GALNAC2, IRF7, IFITM2, CHMP4BP1, RAB1B, SLC6A19, ISG15, DDX3X, PRKN,
HMGA2, LAMTOR5, SRPK1, APOE, CHMP5, SRC, PKN2, TYRO3, CSDE1, CLDN6, SRPK2, RAB1C, CHMP1B, CNOT7, USF2, PCBP3, TMPRSS2, SP100, PPIE, PDE12, CHMP2B, KPNA6, MYH9, APOBEC3D, HSP90AB1,
SPCS1, RAB43, TOP2A, PROX1, EIF3D, CXCL8, AGTR1, DDB1, CHMP4B, TBC1D20, RCC1, APOBEC3F, EIF2AK2, APOBEC3G, EIF3L, LGALS9, MGAT5, PABPC1, MAN2A1, KPNA2, NECTIN1, MON1B, ST3GAL1, SLAMF1, HS3ST5,
NFIA, MGAT4C, MBL2, CCNT2, APOBEC3C, TMEM250, SLPI, ITGAV, USP6NL, DEK, BICD1, VAPA, CTBP1, CLEC5A, ATG12, SLC3A2, PDCD6IP, SLC7A1, PARP9, VCP, SPCS3, OASL, ADARB1, TOP2B, TPCN2,
CLDN9, CHMP4C, PARP10, PLSCR1, LRP4, APCS, PTBP1, TRIM15, ZNF639, LTF, CXCR6, AVP, GRK2, FUT8, TRIM62, ICAM1, AXL, CCL2, CCL8, VAMP8, BANF1, FURIN, SMC5, MGAT4A, CD81,
PCBP2, JPT2, DPP4, ADAR, EIF3B, UBP1, VPS28, CTSL, HEXIM1, MAN1B1, GALNT1, NECTIN2, MIR222, TSG101, LARP1, FBXL2, CTBP2, RNASEL, SMARCB1, CD4, RSAD2, CCL1, IFNB1, CAV1, LAMP3,
AVPR1B, ZC3HAV1, STOM, PPP1R15A, BCL2, ITCH, CD55, CHMP6, DENR, RAD23A, EIF3A, BST2, PHB1, ACP2, GBP7, DDX56, CH25H, PPIH, ZNF502, ST3GAL4, RAN, INSR, CBL, TRIM6, SSB,
WWP1, GTF2B, USF1, CTSB, MGAT2, CLEC4M, ARL8B, TPCN1, CD28, TNIP1, IFITM3, CCR5, NR5A2, FAM111A, PTX3, P4HB, SIGLEC1, ZBED1, ST6GALNAC3, PPIA, MVB12A, RSF1, GPR15, CD209, SHFL,
FMR1, IFNL3, ZFP36, IFITM1, TMEM39A, ST3GAL2, HCFC1, DDX5, CXCR4, HYAL2, LIG4, ISG20, SMPD1
